Organism: Mus musculus
Source: Gene Ontology annotations
Aspect: biological process
Further genes annotated only to more specific terms: 628
Evidence codes: EXP inferred from experiment; IBA biological aspect of ancestor; IDA direct assay; IEA electronic annotation; IEP expression pattern; IGI genetic interaction; IMP mutant phenotype; ISO sequence orthology; ISS sequence or structural similarity; TAS traceable author statement

Genes annotated directly (101):
- Ntng1 (netrin G1): involved in, IDA (occurs in glutamatergic synapse; occurs in hippocampal formation) PMID:25411505; IMP (occurs in glutamatergic synapse; occurs in hippocampal formation) PMID:25411505
- Bace1 (beta-site APP cleaving enzyme 1): involved in, IGI with Chrna7 PMID:20943921; TAS (occurs in mossy fiber rosette) PMID:20943921
- Kcnn2 (potassium intermediate/small conductance calcium-activated channel, subfamily N, member 2): involved in, EXP (occurs in glutamatergic synapse; occurs in hippocampal formation) PMID:26166566; IDA (occurs in glutamatergic synapse; occurs in hippocampal formation) PMID:26166566
- Fyn (Fyn proto-oncogene, Src family tyrosine kinase): involved in, IDA (occurs in Schaffer collateral - CA1 synapse) PMID:1361685; IMP (occurs in Schaffer collateral - CA1 synapse) PMID:1361685
- Prkaca (protein kinase, cAMP dependent, catalytic, alpha): acts upstream of or within, IMP PMID:15590926
- Pate4 (prostate and testis expressed 4): acts upstream of or within, IDA PMID:18387948
- Ptprd (protein tyrosine phosphatase receptor type D): involved in, IDA (occurs in Schaffer collateral - CA1 synapse) PMID:10856223; IDA (occurs in hippocampal mossy fiber to CA3 synapse) PMID:10856223; IMP (occurs in Schaffer collateral - CA1 synapse) PMID:10856223; IMP (occurs in hippocampal mossy fiber to CA3 synapse) PMID:10856223
- Pxk (PX domain containing serine/threonine kinase): involved in, IEP PMID:16135750; IBA
- Adcy8 (adenylate cyclase 8): involved in, IDA (occurs in Schaffer collateral - CA1 synapse) PMID:10482244; IDA (occurs in glutamatergic synapse; occurs in hippocampal formation) PMID:10482244; IMP (occurs in Schaffer collateral - CA1 synapse) PMID:10482244; IMP (occurs in glutamatergic synapse; occurs in hippocampal formation) PMID:10482244; 4 more
- Lrfn2 (leucine rich repeat and fibronectin type III domain containing 2): involved in, IDA (occurs in Schaffer collateral - CA1 synapse) PMID:28604739; IDA (occurs in hippocampal formation) PMID:28604739; IMP (occurs in Schaffer collateral - CA1 synapse) PMID:28604739; IMP (occurs in hippocampal formation) PMID:28604739
- Gper1 (G protein-coupled estrogen receptor 1): involved in, EXP (occurs in hippocampal mossy fiber to CA3 synapse) PMID:29421611; IDA (occurs in hippocampal mossy fiber to CA3 synapse) PMID:29421611
- Syngap1 (synaptic Ras GTPase activating protein 1 homolog (rat)): involved in, IDA (occurs in glutamatergic synapse; occurs in hippocampal formation) PMID:27565345; IMP (occurs in glutamatergic synapse; occurs in hippocampal formation) PMID:27565345
- Prkar2b (protein kinase, cAMP dependent regulatory, type II beta): involved in, IDA (occurs in glutamatergic synapse; occurs in neocortex) PMID:15483123; IMP (occurs in glutamatergic synapse; occurs in neocortex) PMID:15483123
- Slc4a8 (solute carrier family 4 (anion exchanger), member 8): acts upstream of or within, IMP (occurs in hippocampal pyramidal neuron; occurs in hippocampal formation) PMID:21593314
- Shank3 (SH3 and multiple ankyrin repeat domains 3): involved in, IDA (occurs in glutamatergic synapse; occurs in striatum) PMID:27161151; IEP (occurs in glutamatergic synapse; occurs in striatum) PMID:27161151; IMP (occurs in glutamatergic synapse; occurs in striatum) PMID:27161151
- Grin2a (glutamate receptor, ionotropic, NMDA2A (epsilon 1)): involved in, IMP PMID:12427824
- Arrb2 (arrestin, beta 2): involved in, IDA (occurs in glutamatergic synapse; occurs in hippocampal formation) PMID:27886171; IMP (occurs in glutamatergic synapse; occurs in hippocampal formation) PMID:27886171; IBA
- Drd2 (dopamine receptor D2): acts upstream of or within, IMP (regulates chemical synaptic transmission) PMID:10974427
- Baiap2 (brain-specific angiogenesis inhibitor 1-associated protein 2): involved in, IDA (occurs in Schaffer collateral - CA1 synapse) PMID:19193906; IMP (occurs in Schaffer collateral - CA1 synapse) PMID:19193906
- Myo5b (myosin VB): involved in, IDA (occurs in Schaffer collateral - CA1 synapse) PMID:18984164; IMP (occurs in Schaffer collateral - CA1 synapse) PMID:18984164
- Cntnap4 (contactin associated protein-like 4): involved in, IDA (occurs in GABA-ergic synapse; occurs in cerebral cortex) PMID:24870235; IMP (occurs in GABA-ergic synapse; occurs in cerebral cortex) PMID:24870235
- Tubb2b (tubulin, beta 2B class IIB): involved in, IDA (occurs in Schaffer collateral - CA1 synapse) PMID:27594048; IDA (occurs in hippocampal formation) PMID:27594048; IMP (occurs in Schaffer collateral - CA1 synapse) PMID:27594048; IMP (occurs in hippocampal formation) PMID:27594048
- Pfn1 (profilin 1): involved in, IDA (occurs in glutamatergic synapse; occurs in hippocampal formation) PMID:26951674; IMP (occurs in glutamatergic synapse; occurs in hippocampal formation) PMID:26951674
- Grm5 (glutamate receptor, metabotropic 5): involved in, IDA (occurs in Schaffer collateral - CA1 synapse) PMID:11431513; IMP (occurs in Schaffer collateral - CA1 synapse) PMID:11431513
- Dnm1 (dynamin 1): involved in, IDA (occurs in glutamatergic synapse; occurs in hippocampal formation) PMID:24643165; IMP (occurs in glutamatergic synapse; occurs in hippocampal formation) PMID:24643165
- Ptn (pleiotrophin): involved in, IDA (occurs in Schaffer collateral - CA1 synapse) PMID:12093164; IMP (occurs in Schaffer collateral - CA1 synapse) PMID:12093164
- Baiap3 (BAI1-associated protein 3): involved in, IDA (occurs in GABA-ergic synapse; occurs in hippocampal formation) PMID:23698091; IMP (occurs in GABA-ergic synapse; occurs in hippocampal formation) PMID:23698091; IEA
- Ntng2 (netrin G2): involved in, IDA (occurs in Schaffer collateral - CA1 synapse) PMID:25411505; IDA (occurs in glutamatergic synapse; occurs in hippocampal formation) PMID:25411505; IMP (occurs in Schaffer collateral - CA1 synapse) PMID:25411505; IMP (occurs in glutamatergic synapse; occurs in hippocampal formation) PMID:25411505
- Plppr4 (phospholipid phosphatase related 4): involved in, IMP PMID:26671989; IDA (occurs in Schaffer collateral - CA1 synapse) PMID:27453502; IDA (occurs in glutamatergic synapse; occurs in hippocampal formation) PMID:27453502; IMP (occurs in Schaffer collateral - CA1 synapse) PMID:27453502; 1 more
- Met (met proto-oncogene, receptor tyrosine kinase): involved in, IMP PMID:21490227
- Gabrr1 (gamma-aminobutyric acid type A receptor subunit rho 1): involved in, EXP (occurs in glutamatergic synapse; occurs in retina) PMID:12019334; IDA (occurs in glutamatergic synapse; occurs in retina) PMID:12019334; IDA (occurs in GABA-ergic synapse; occurs in retina) PMID:12019334; IMP (occurs in glutamatergic synapse; occurs in retina) PMID:12019334; 1 more
- Syngr1 (synaptogyrin 1): involved in, IDA (occurs in Schaffer collateral - CA1 synapse) PMID:10595519; IMP (occurs in Schaffer collateral - CA1 synapse) PMID:10595519
- Lrp8 (low density lipoprotein receptor-related protein 8, apolipoprotein e receptor): involved in, IMP PMID:18778775
- Dlgap3 (DLG associated protein 3): involved in, IDA (occurs in glutamatergic synapse; occurs in striatum) PMID:17713528; IEP (occurs in glutamatergic synapse; occurs in striatum) PMID:17713528; IMP (occurs in glutamatergic synapse; occurs in striatum) PMID:17713528; IBA
- Stx3 (syntaxin 3): involved in, IDA (occurs in glutamatergic synapse; occurs in hippocampal formation) PMID:23395379; IMP (occurs in glutamatergic synapse; occurs in hippocampal formation) PMID:23395379
- P2rx3 (purinergic receptor P2X, ligand-gated ion channel, 3): involved in, IDA (occurs in Schaffer collateral - CA1 synapse) PMID:17074061; IDA (occurs in hippocampal mossy fiber to CA3 synapse) PMID:17074061; IMP (occurs in Schaffer collateral - CA1 synapse) PMID:17074061; IMP (occurs in hippocampal mossy fiber to CA3 synapse) PMID:17074061
- Dgkb (diacylglycerol kinase, beta): involved in, IDA (occurs in Schaffer collateral - CA1 synapse) PMID:20657643; IDA (occurs in hippocampal formation) PMID:20657643; IMP (occurs in Schaffer collateral - CA1 synapse) PMID:20657643; IMP (occurs in hippocampal formation) PMID:20657643
- Chrna7 (cholinergic receptor, nicotinic, alpha polypeptide 7): involved in, IGI with Bace1 PMID:20943921
- Nlgn2 (neuroligin 2): acts upstream of or within, IGI with Nlgn1 PMID:16982420
- Shank1 (SH3 and multiple ankyrin repeat domains 1): involved in, IDA (occurs in Schaffer collateral - CA1 synapse) PMID:18272690; IDA (occurs in glutamatergic synapse; occurs in hippocampal formation) PMID:18272690; IEP (occurs in Schaffer collateral - CA1 synapse) PMID:18272690; IEP (occurs in glutamatergic synapse; occurs in hippocampal formation) PMID:18272690; 2 more
- Bcr (BCR activator of RhoGEF and GTPase): involved in, IDA (occurs in Schaffer collateral - CA1 synapse) PMID:20962234; IDA (occurs in glutamatergic synapse; occurs in hippocampal formation) PMID:20962234; IMP (occurs in Schaffer collateral - CA1 synapse) PMID:20962234; IMP (occurs in glutamatergic synapse; occurs in hippocampal formation) PMID:20962234; 1 more
- Reln (reelin): involved in, IMP PMID:18778775
- Plcg1 (phospholipase C, gamma 1): involved in, IDA (occurs in Schaffer collateral - CA1 synapse) PMID:28138157; IDA (occurs in glutamatergic synapse; occurs in hippocampal formation) PMID:28138157; IMP (occurs in Schaffer collateral - CA1 synapse) PMID:28138157; IMP (occurs in glutamatergic synapse; occurs in hippocampal formation) PMID:28138157
- Ppp3ca (protein phosphatase 3, catalytic subunit, alpha isoform): acts upstream of or within, IMP PMID:15590926 | involved in, IMP PMID:10200317
- Arhgap44 (Rho GTPase activating protein 44): involved in, IDA (occurs in glutamatergic synapse; occurs in hippocampal formation) PMID:23739967; IMP (occurs in glutamatergic synapse; occurs in hippocampal formation) PMID:23739967
- Eif4ebp2 (eukaryotic translation initiation factor 4E binding protein 2): involved in, IDA PMID:20347422; IMP PMID:23172145
- Akap12 (A kinase anchor protein 12): involved in, IDA (occurs in Schaffer collateral - CA1 synapse) PMID:23238728; IEP (occurs in Schaffer collateral - CA1 synapse) PMID:23238728; IMP (occurs in Schaffer collateral - CA1 synapse) PMID:23238728
- Nxph1 (neurexophilin 1): involved in, IDA (occurs in glutamatergic synapse; occurs in cerebral cortex) PMID:24639499; IDA (occurs in GABA-ergic synapse; occurs in dorsal plus ventral thalamus) PMID:24639499; IMP (occurs in glutamatergic synapse; occurs in cerebral cortex) PMID:24639499; IMP (occurs in GABA-ergic synapse; occurs in dorsal plus ventral thalamus) PMID:24639499; 1 more
- Prkn (parkin RBR E3 ubiquitin protein ligase): acts upstream of or within, IMP (regulates chemical synaptic transmission) PMID:12930822 | involved in, IBA; IEA
- Ephb1 (Eph receptor B1): involved in, IDA (occurs in glutamatergic synapse; occurs in spinal cord) PMID:19523204; IEP (occurs in glutamatergic synapse; occurs in spinal cord) PMID:19523204; IMP (occurs in glutamatergic synapse; occurs in spinal cord) PMID:19523204
- Ptpra (protein tyrosine phosphatase receptor type A): involved in, IDA (occurs in Schaffer collateral - CA1 synapse) PMID:12912911; IMP (occurs in Schaffer collateral - CA1 synapse) PMID:12912911
- Akap7 (A kinase anchor protein 7): involved in, IDA (occurs in hippocampal mossy fiber to CA3 synapse) PMID:27911261; IMP (occurs in hippocampal mossy fiber to CA3 synapse) PMID:27911261
- Lrrc4 (leucine rich repeat containing 4): involved in, IDA (occurs in glutamatergic synapse; occurs in hippocampal formation) PMID:25411505; IMP (occurs in glutamatergic synapse; occurs in hippocampal formation) PMID:25411505; IBA
- Pate6 (prostate and testis expressed 6): acts upstream of or within, IDA PMID:18387948
- Ncan (neurocan): involved in, IDA (occurs in glutamatergic synapse; occurs in hippocampal formation) PMID:11486035; IMP (occurs in glutamatergic synapse; occurs in hippocampal formation) PMID:11486035
- Nlgn3 (neuroligin 3): acts upstream of or within, IGI with Nlgn1 PMID:16982420; IGI with Nlgn2 PMID:16982420 | involved in, IBA
- Abr (active BCR-related gene): involved in, IDA (occurs in Schaffer collateral - CA1 synapse) PMID:20962234; IDA (occurs in glutamatergic synapse; occurs in hippocampal formation) PMID:20962234; IMP (occurs in Schaffer collateral - CA1 synapse) PMID:20962234; IMP (occurs in glutamatergic synapse; occurs in hippocampal formation) PMID:20962234; 1 more
- Pafah1b1 (platelet-activating factor acetylhydrolase, isoform 1b, subunit 1): involved in, IDA (occurs in Schaffer collateral - CA1 synapse) PMID:29150182; IMP (occurs in Schaffer collateral - CA1 synapse) PMID:29150182
- Ptprs (protein tyrosine phosphatase receptor type S): involved in, IDA (occurs in Schaffer collateral - CA1 synapse) PMID:22519304; IMP (occurs in Schaffer collateral - CA1 synapse) PMID:22519304
- Rgs14 (regulator of G-protein signaling 14): involved in, IDA (occurs in glutamatergic synapse; occurs in hippocampal formation) PMID:28776200; IMP (occurs in glutamatergic synapse; occurs in hippocampal formation) PMID:28776200
- Adcy1 (adenylate cyclase 1): involved in, IDA (occurs in Schaffer collateral - CA1 synapse) PMID:10482244; IDA (occurs in glutamatergic synapse; occurs in hippocampal formation) PMID:10482244; IMP (occurs in Schaffer collateral - CA1 synapse) PMID:10482244; IMP (occurs in glutamatergic synapse; occurs in hippocampal formation) PMID:10482244
- Epha7 (Eph receptor A7): involved in, IDA (occurs in glutamatergic synapse; occurs in cerebral cortex) PMID:24707048; IMP (occurs in glutamatergic synapse; occurs in cerebral cortex) PMID:24707048
- Prkar1b (protein kinase, cAMP dependent regulatory, type I beta): involved in, IDA (occurs in Schaffer collateral - CA1 synapse) PMID:7568030; IDA (occurs in glutamatergic synapse; occurs in hippocampal formation) PMID:7568030; IMP (occurs in Schaffer collateral - CA1 synapse) PMID:7568030; IMP (occurs in glutamatergic synapse; occurs in hippocampal formation) PMID:7568030; 2 more
- Mapk9 (mitogen-activated protein kinase 9): involved in, IDA (occurs in Schaffer collateral - CA1 synapse) PMID:15816869; IMP (occurs in Schaffer collateral - CA1 synapse) PMID:15816869
- Glra2 (glycine receptor, alpha 2 subunit): involved in, EXP (occurs in striatum) PMID:30374290; IDA (occurs in striatum) PMID:30374290; IMP (occurs in striatum) PMID:30374290
- Nptn (neuroplastin): acts upstream of or within, IMP PMID:24554721 | involved in, IEA
- Camkv (CaM kinase-like vesicle-associated): involved in, IDA (occurs in glutamatergic synapse; occurs in hippocampal formation) PMID:27796283; IMP (occurs in glutamatergic synapse; occurs in hippocampal formation) PMID:27796283
- Nxph4 (neurexophilin 4): involved in, IDA (occurs in GABA-ergic synapse; occurs in cerebral cortex) PMID:31524598; IMP (occurs in GABA-ergic synapse; occurs in cerebral cortex) PMID:31524598; IBA
- Slc7a11 (solute carrier family 7 (cationic amino acid transporter, y+ system), member 11): acts upstream of or within, IMP PMID:25429150
- Tnr (tenascin R): acts upstream of or within, IMP (regulates chemical synaptic transmission) PMID:11377840 | involved in, IDA (occurs in Schaffer collateral - CA1 synapse) PMID:11377840; IDA (occurs in glutamatergic synapse; occurs in hippocampal formation) PMID:11377840; IMP (occurs in Schaffer collateral - CA1 synapse) PMID:11377840; IMP (occurs in glutamatergic synapse; occurs in hippocampal formation) PMID:11377840
- Igsf8 (immunoglobulin superfamily, member 8): involved in, IDA PMID:33057002; IMP PMID:33057002
- Cspg5 (chondroitin sulfate proteoglycan 5): acts upstream of or within, IMP (regulates chemical synaptic transmission) PMID:15848802
- Dlgap2 (DLG associated protein 2): involved in, IDA PMID:25071926; IMP PMID:25071926; IBA
- Ube3a (ubiquitin protein ligase E3A): involved in, IDA (occurs in glutamatergic synapse; occurs in hippocampal formation) PMID:26166566; IMP (occurs in glutamatergic synapse; occurs in hippocampal formation) PMID:26166566
- Arc (activity regulated cytoskeletal-associated protein): involved in, IMP PMID:31151856; IEA; ISO
- Nlgn1 (neuroligin 1): acts upstream of or within, IGI with Nlgn2 PMID:16982420 | involved in, ISO
- Syp (synaptophysin): involved in, IDA (occurs in Schaffer collateral - CA1 synapse) PMID:10595519; IMP (occurs in Schaffer collateral - CA1 synapse) PMID:10595519
- Bsn (bassoon): involved in, ISS; ISO
- Btbd9 (BTB domain containing 9): involved in, IDA (occurs in glutamatergic synapse; occurs in hippocampal formation) PMID:22536397; IMP (occurs in glutamatergic synapse; occurs in hippocampal formation) PMID:22536397; IBA; IEA
- Ube2i (ubiquitin-conjugating enzyme E2I): involved in, IDA (occurs in Schaffer collateral - CA1 synapse) PMID:25448527; IMP (occurs in Schaffer collateral - CA1 synapse) PMID:25448527
- Lrrc4c (leucine rich repeat containing 4C): involved in, IDA (occurs in glutamatergic synapse; occurs in hippocampal formation) PMID:25411505; IMP (occurs in glutamatergic synapse; occurs in hippocampal formation) PMID:25411505; IBA
- Plcb4 (phospholipase C, beta 4): involved in, IDA (occurs in parallel fiber to Purkinje cell synapse) PMID:11551922; IDA (occurs in glutamatergic synapse; occurs in cerebellum) PMID:11551922; IMP (occurs in parallel fiber to Purkinje cell synapse) PMID:11551922; IMP (occurs in glutamatergic synapse; occurs in cerebellum) PMID:11551922
- Grin2c (glutamate receptor, ionotropic, NMDA2C (epsilon 3)): involved in, IMP PMID:12427824; IEA
- Itgb1 (integrin beta 1 (fibronectin receptor beta)): involved in, IDA (occurs in Schaffer collateral - CA1 synapse) PMID:17065460; IMP (occurs in Schaffer collateral - CA1 synapse) PMID:17065460
- Slc6a6 (solute carrier family 6 (neurotransmitter transporter, taurine), member 6): involved in, IDA (occurs in GABA-ergic synapse; occurs in hippocampal formation) PMID:12824447; IMP (occurs in GABA-ergic synapse; occurs in hippocampal formation) PMID:12824447
- Wnt3a (WNT family member 3A): involved in, EXP (occurs in glutamatergic synapse; occurs in hippocampal formation) PMID:16501258; IDA (occurs in glutamatergic synapse; occurs in hippocampal formation) PMID:16501258; IMP (occurs in glutamatergic synapse; occurs in hippocampal formation) PMID:16501258
- Vps35 (VPS35 retromer complex component): involved in, IDA (occurs in dopaminergic synapse; occurs in basal ganglion) PMID:30155515; IEP (occurs in dopaminergic synapse; occurs in basal ganglion) PMID:30155515; IMP (occurs in dopaminergic synapse; occurs in basal ganglion) PMID:30155515
- Ppp1r9a (protein phosphatase 1, regulatory subunit 9A): involved in, IDA (occurs in striatum) PMID:16600521; IMP (occurs in striatum) PMID:16600521
- Rps6kb1 (ribosomal protein S6 kinase B1): involved in, IDA (occurs in glutamatergic synapse; occurs in hippocampal formation) PMID:18174371; IMP (occurs in glutamatergic synapse; occurs in hippocampal formation) PMID:18174371
- Prkar2a (protein kinase, cAMP dependent regulatory, type II alpha): involved in, IDA (occurs in glutamatergic synapse; occurs in neocortex) PMID:15255994; IMP (occurs in glutamatergic synapse; occurs in neocortex) PMID:15255994
- Cdh11 (cadherin 11): involved in, IDA (occurs in Schaffer collateral - CA1 synapse) PMID:10860580; IMP (occurs in Schaffer collateral - CA1 synapse) PMID:10860580
- Pacsin2 (protein kinase C and casein kinase substrate in neurons 2): involved in, IDA (occurs in glutamatergic synapse; occurs in cerebellum) PMID:23918399; IMP (occurs in glutamatergic synapse; occurs in cerebellum) PMID:23918399
- Cacna1a (calcium channel, voltage-dependent, P/Q type, alpha 1A subunit): involved in, IEA; ISO
- Dgke (diacylglycerol kinase, epsilon): involved in, IDA (occurs in glutamatergic synapse; occurs in hippocampal formation) PMID:11287665; IMP (occurs in glutamatergic synapse; occurs in hippocampal formation) PMID:11287665
- Rtn4 (reticulon 4): involved in, EXP (occurs in glutamatergic synapse; occurs in hippocampal formation) PMID:30040841; IDA (occurs in glutamatergic synapse; occurs in hippocampal formation) PMID:30040841; IMP (occurs in glutamatergic synapse; occurs in hippocampal formation) PMID:30040841
- Grik2 (glutamate receptor, ionotropic, kainate 2 (beta 2)): involved in, IBA; IEA; ISO
- Cx3cr1 (C-X3-C motif chemokine receptor 1): involved in, IMP (occurs in infant stage; occurs in hippocampal pyramidal neuron; occurs in hippocampal pyramidal neuron; occurs in adult organism) PMID:24487234
- Mapk8 (mitogen-activated protein kinase 8): involved in, IDA (occurs in Schaffer collateral - CA1 synapse) PMID:17284179; IMP (occurs in Schaffer collateral - CA1 synapse) PMID:17284179
- Mapk3 (mitogen-activated protein kinase 3): involved in, IDA (occurs in glutamatergic synapse; occurs in striatum) PMID:12062026; IMP (occurs in glutamatergic synapse; occurs in striatum) PMID:12062026
- Gnai2 (G protein subunit alpha i2): involved in, IDA (occurs in hippocampal mossy fiber to CA3 synapse) PMID:16606834; IMP (occurs in hippocampal mossy fiber to CA3 synapse) PMID:16606834
- Pfn2 (profilin 2): involved in, IDA (occurs in glutamatergic synapse; occurs in hippocampal formation) PMID:26951674; IMP (occurs in glutamatergic synapse; occurs in hippocampal formation) PMID:26951674

Genes annotated directly: involved in, ISO; IEA (4):
Cfl1 Grm3 Jak2 Pcdh8

Genes annotated directly: involved in, ISO (17):
- Cacna1b (calcium channel, voltage-dependent, N type, alpha 1B subunit)
- Cdh2 (cadherin 2)
- Cdkl5 (cyclin dependent kinase like 5)
- Chmp2b (charged multivesicular body protein 2B)
- L1cam (L1 cell adhesion molecule)
- Ncam1 (neural cell adhesion molecule 1)
- Nrg3 (neuregulin 3)
- Pde4a (phosphodiesterase 4A, cAMP specific)
- Ror2 (receptor tyrosine kinase-like orphan receptor 2)
- Stat3 (signal transducer and activator of transcription 3)
- Stau1 (staufen double-stranded RNA binding protein 1)
- Synpr (synaptoporin)
- Trio (triple functional domain (PTPRF interacting))
- Trpc1 (transient receptor potential cation channel, subfamily C, member 1)
- Vgf (VGF nerve growth factor inducible)
- Wnk1 (WNK lysine deficient protein kinase 1)
- Wnt5a (WNT family member 5A)

Genes annotated directly: involved in, IBA (20):
Grik3, Grid1, Cplx3, Grik5, Grid2, Bdnf, Ntf5, Cplx4, Gria3, Grik4, Grik1, Ngf, Gria2, Nxph2, Grin3b, Cplx2, Grin3a, Cplx1, Nxph3, Dlgap4

Genes annotated directly: involved in, IEA (9):
- Lrrk2 (leucine-rich repeat kinase 2)
- Chrna4 (cholinergic receptor, nicotinic, alpha polypeptide 4)
- Chrna2 (cholinergic receptor nicotinic alpha 2 subunit)
- Tnf (tumor necrosis factor)
- Chrna3 (cholinergic receptor, nicotinic, alpha polypeptide 3)
- Chrna6 (cholinergic receptor, nicotinic, alpha polypeptide 6)
- Grin2d (glutamate receptor, ionotropic, NMDA2D (epsilon 4))
- Chrnb3 (cholinergic receptor, nicotinic, beta polypeptide 3)
- Chrna5 (cholinergic receptor, nicotinic, alpha polypeptide 5)

Genes annotated directly: involved in, IBA; ISO (5):
- Dlgap1 (DLG associated protein 1)
- Gria1 (glutamate receptor, ionotropic, AMPA1 (alpha 1))
- Gria4 (glutamate receptor, ionotropic, AMPA4 (alpha 4))
- Iqsec2 (IQ motif and Sec7 domain 2)
- Ntf3 (neurotrophin 3)

GO term: modulation of chemical synaptic transmission
Any process that modulates the frequency or amplitude of synaptic transmission, the process of communication from a neuron to a target (neuron, muscle, or secretory cell) across a synapse. Amplitude, in this case, refers to the change in postsynaptic membrane potential due to a single instance of synaptic transmission.
Identifier: GO:0050804
Synonyms: regulation of chemical synaptic transmission; regulation of synaptic transmission
Parent terms: is a regulation of trans-synaptic signaling
Regulates: regulates chemical synaptic transmission
Child terms with annotated genes: regulation of synaptic transmission, cholinergic (20); regulation of synaptic transmission, dopaminergic (11); regulation of synaptic transmission, GABAergic (52); regulation of neurotransmitter secretion (123); regulation of synaptic plasticity (407); negative regulation of synaptic transmission (62); positive regulation of synaptic transmission (317); regulation of synaptic transmission, glutamatergic (92); rhythmic synaptic transmission (6); regulation of synaptic activity (6); regulation of synaptic transmission, glycinergic (2); modulation of excitatory postsynaptic potential (76); regulation of modification of synapse structure, modulating synaptic transmission (2); postsynaptic modulation of chemical synaptic transmission (46); presynaptic modulation of chemical synaptic transmission (62); regulation of translation at synapse, modulating synaptic transmission (11); trans-synaptic signaling, modulating synaptic transmission (24); regulation of spontaneous synaptic transmission (7); regulation of trans-synaptic signaling by BDNF, modulating synaptic transmission (2); regulation of trans-synaptic signaling by endocannabinoid, modulating synaptic transmission (4); regulation of neuromuscular synaptic transmission (3)
